De cluster, Multiple tissues
Mus musculus, singleCellBase

Subtypes: Pharynx; Respiratory; Esophagus; Stomach; Hepatic; Ventral hepatopancreatic duct; Dorsal pancreas; Duodenum
Papers: Single cell transcriptomics identifies a signaling network coordinating endoderm and mesoderm diversification during foregut organogenesis
Tissue: Multiple tissues

Markers, PMID 32855417 (5):
- Cdh1 (cadherin 1)
- Epcam (epithelial cell adhesion molecule)
- Foxa1 (forkhead box A1)
- Foxa2 (forkhead box A2)
- Tbx1 (T-box 1)

Markers, PMID 32855417 (5):
Cdh1, Epcam, Foxa1, Foxa2, Nkx2-1

Markers, PMID 32855417 (5):
- Foxa1 (forkhead box A1)
- Epcam (epithelial cell adhesion molecule)
- Sox2 (SRY (sex determining region Y)-box 2)
- Cdh1 (cadherin 1)
- Foxa2 (forkhead box A2)

Markers, PMID 32855417 (6):
Cdh1 Epcam Foxa1 Foxa2 Osr1 Sox2

Markers, PMID 32855417 (7):
- Cdh1 (cadherin 1)
- Alb (albumin)
- Afp (alpha fetoprotein)
- Foxa2 (forkhead box A2)
- Foxa1 (forkhead box A1)
- Prox1 (prospero homeobox 1)
- Epcam (epithelial cell adhesion molecule)

Markers, PMID 32855417 (6):
Cdh1 Pdx1 Foxa1 Foxa2 Epcam Sox17

Markers, PMID 32855417 (6):
- Pdx1 (pancreatic and duodenal homeobox 1)
- Mnx1 (motor neuron and pancreas homeobox 1)
- Epcam (epithelial cell adhesion molecule)
- Foxa1 (forkhead box A1)
- Foxa2 (forkhead box A2)
- Cdh1 (cadherin 1)

Markers, PMID 32855417 (5):
- Cdh1 (cadherin 1)
- Cdx2 (caudal type homeobox 2)
- Epcam (epithelial cell adhesion molecule)
- Foxa1 (forkhead box A1)
- Foxa2 (forkhead box A2)
